Organism: Homo sapiens
Source: Harmonizome dataset HMDB Metabolites of Enzymes
Set type: metabolite
Association: protein-metabolite associations by manual literature curation
Measurement: association by literature curation

Genes (34):
CETP, LIPA, CES1, PNLIP, CPT1A, CPT1B, APOA5, P4HB, SLC27A1, PNPLA4, MTTP, MOGAT2, CD36, CEL, PNLIPRP1, DGAT2, APOE, LIPG, APOA4, APOA1, LPL, APOC3, MGLL, PLB1, MOGAT3,
PNLIPRP2, DGAT1, APOB, LIPC, LIPE, MOGAT1, LIPF, CPT2, PNPLA3

Set: TG(20:3n6/18:4(6Z,9Z,12Z,15Z)/22:5(7Z,10Z,13Z,16Z,19Z))
Link: http://www.hmdb.ca/metabolites/HMDB53950
